Organism: Salmonella enterica Typhimurium LT2
Source: iModulonDB, dataset core
Method: independent component analysis of an RNA expression compendium
Expression variance explained: 0.19%

Member genes:
- ilvH (STM0117): acetolactate synthase III, small subunit [Amino acid transport and metabolism]
- yadH (STM0173): putative transport protein [Defense mechanisms]
- ybaV (STM0453): putative DNA uptake protein and related DNA-binding proteins [Replication, recombination and repair]
- ybeM (STM0631): putative hydrolase [Function unknown]
- sdhD (STM0733): succinate dehydrogenase, hydrophobic subunit [Energy production and conversion]
- sdhA (STM0734): succinate dehydrogenase, flavoprotein subunit [Energy production and conversion]
- STM0952: putative transcriptional regulator, lysR family [Transcription]
- ycfJ (STM1212): putative outer membrane lipoprotein [Function unknown]
- STM1268: putative cytoplasmic protein
- sseD (STM1401): secretion system effector
- slyB (STM1445): putative outer membrane lipoprotein [Cell wall/membrane/envelope biogenesis]
- ynfC (STM1501): putative inner membrane lipoprotein [Cell wall/membrane/envelope biogenesis]
- STM1627: alcohol dehydrogenase class III [Energy production and conversion]
- yciI (STM1738): putative cytoplasmic protein [Function unknown]
- ychH (STM1782): putative inner membrane protein [Function unknown]
- cbiF (STM2029): synthesis of vitamin B12 adenosyl cobalamide precursor [Coenzyme transport and metabolism]
- gnd (STM2081): gluconate-6-phosphate dehydrogenase [Coenzyme transport and metabolism]
- yegQ (STM2136): putative protease [Amino acid transport and metabolism]
- elaA (STM2312): putative acyltransferase [Function unknown]
- STM2344: putative phosphotransferase system [Carbohydrate transport and metabolism]
- fabB (STM2378): 3-oxoacyl-[acyl-carrier-protein] synthase I [Lipid transport and metabolism]
- ygiW (STM3176): putative outer membrane protein [Function unknown]
- mug (STM3212): G/U mismatch specific DNA glycosylase [Replication, recombination and repair]
- STM3357: putative gntR family regulatory protein [Transcription]
- ugpQ (STM3553): cytosolic glycerophosphodiester phosphodiesterase [Energy production and conversion]
- rph (STM3734): RNase PH [Translation, ribosomal structure and biogenesis]
- fklB (STM4397): FKBP-type 22KD peptidyl-prolyl cis-trans isomerase [Carbohydrate transport and metabolism]
- mpl (STM4416): UDP-N-acetylmuramate:L-alanyl-gamma-D-glutamyl-meso-diaminopimelate ligase [Cell wall/membrane/envelope biogenesis]

iModulon: unchar-4 iModulon
Category: Uncharacterized
